SYT5
Homo sapiens, miEAA, miRTarBase mature

microRNAs (11):
hsa-miR-139-5p, hsa-miR-335-5p, hsa-miR-342-3p, hsa-miR-377-3p, hsa-miR-449b-3p, hsa-miR-4643, hsa-miR-4691-3p, hsa-miR-544a, hsa-miR-603, hsa-miR-6856-3p, hsa-miR-8485
